Organism: Caenorhabditis elegans
Source: WormBase anatomy annotations

Genes expressed here (60):
- mec-6 (Mechanosensory abnormality protein 6): WBPaper00005591
- cho-1 (High-affinity choline transporter 1): WBPaper00049020
- flp-11 (SPLDEEDFAPESPLQ-amide): WBPaper00024197
- seb-3 (G_PROTEIN_RECEP_F2_4 domain-containing protein): WBPaper00049735
- lin-41 (Protein lin-41): WBPaper00061922
- egl-5 (Homeobox protein egl-5): WBPaper00003426; WBPaper00060123; WBPaper00062521 | enriched, WBPaper00065841
- deg-3 (Acetylcholine receptor subunit alpha-type deg-3): WBPaper00002167 | enriched, WBPaper00065841
- glr-2 (Glutamate receptor 2): WBPaper00004567; WBPaper00024385; WBPaper00060815 | enriched, WBPaper00065841
- gab-1 (Gamma-aminobutyric acid receptor subunit beta): WBPaper00050266
- des-2 (Acetylcholine receptor DES-2-like protein;Acetylcholine receptor subunit alpha-type des-2): WBPaper00003338 | enriched, WBPaper00065841
- lgc-38 (Gamma-aminobutyric acid receptor subunit beta): WBPaper00050266
- deg-1 (Degenerin deg-1): WBPaper00002711 | enriched, WBPaper00065841
- zag-1 (Zinc finger E-box-binding homeobox protein zag-1): WBPaper00055360; WBPaper00060123
- mps-4 (MinK-related peptide, potassium channel accessory subunit protein 4): WBPaper00025063
- ceh-14 (LIM/homeobox protein ceh-14): WBPaper00042307; WBPaper00049020; WBPaper00060123
- rig-6 (Contactin rig-6): WBPaper00033047
- egl-3 (Neuroendocrine convertase 2): WBPaper00004977
- cfi-1 (AT-rich interactive domain-containing protein cfi-1): WBPaper00005226 | enriched, WBPaper00065841
- dop-5 (G-protein coupled receptors family 1 profile domain-containing protein): WBPaper00050525 | enriched, WBPaper00065841
- add-1 (Adducin-related protein 1;Class II aldolase/adducin N-terminal domain-containing protein): WBPaper00040733
- ncam-1 (NCAM (neural cell adhesion molecule) homolog): WBPaper00033047 | enriched, WBPaper00065841
- lgc-37 (Ligand-Gated ion Channel): WBPaper00050266
- unc-3 (Transcription factor unc-3): WBPaper00049020
- dkf-1 (Serine/threonine-protein kinase dkf-1): WBPaper00027322
- kel-8 (BACK domain-containing protein;BTB domain-containing protein;Kelch-like protein 8): WBPaper00027017
- goa-1 (Guanine nucleotide-binding protein G(o) subunit alpha): WBPaper00002141
- rig-1 (neuRonal IGCAM): WBPaper00033047
- oig-1 (Immunoglobulin domain-containing protein oig-1): WBPaper00060815
- gpa-16 (Guanine nucleotide-binding protein alpha-16 subunit): WBPaper00003465
- glr-5 (GLutamate Receptor family (AMPA)): WBPaper00004567
- unc-9 (Innexin;Innexin unc-9): WBPaper00034741
- mab-9 (T-box protein 12): WBPaper00003958 | enriched, WBPaper00065841
- ace-2 (Carboxylic ester hydrolase): WBPaper00006040
- mps-3 (MiRP K channel accessory Subunit): WBPaper00025063
- inx-19 (Innexin-19): WBPaper00029404; WBPaper00041675 | enriched, WBPaper00065841
- unc-36 (Voltage-dependent calcium channel unc-36): WBPaper00027747
- unc-17 (Vesicular acetylcholine transporter unc-17): WBPaper00049020
- inx-13 (Innexin): WBPaper00034741
- exc-7 (RRM domain-containing protein): WBPaper00058767
- nmr-1 (LITAF domain-containing protein): WBPaper00004567; WBPaper00004836; WBPaper00060815 | enriched, WBPaper00065841
- sax-3 (Protein sax-3): WBPaper00002997; WBPaper00060815
- inx-7 (Innexin;Innexin-7): WBPaper00034741
- unc-8 (Degenerin unc-8): WBPaper00002646
- twk-40 (Potassium channel domain-containing protein): WBPaper00064001
- ser-2 (G-protein coupled receptors family 1 profile domain-containing protein;Tyramine receptor Ser-2): WBPaper00006180
- nmr-2 (Ionotropic glutamate receptor C-terminal domain-containing protein;PBPe domain-containing protein): WBPaper00004567 | enriched, WBPaper00065841
- mpz-1 (PDZ domain-containing protein): WBPaper00028370
- cam-1 (Tyrosine-protein kinase receptor cam-1): WBPaper00003851
- frpr-1 (putative G-protein coupled receptor frpr-1): WBPaper00062108
- pdfr-1 (Calcitonin receptor-like protein 1): WBPaper00041718
- glr-1 (Glutamate receptor 1): WBPaper00004567; WBPaper00002308; WBPaper00002309; 1 more | enriched, WBPaper00065841
- pnc-1 (nicotinamidase): WBPaper00045161
- nhr-83 (pseudo): WBPaper00003754
- gur-3 (Gustatory receptor family protein 3): uncertain, WBPaper00046411
- mab-21 (Protein male abnormal 21): WBPaper00004801
- rab-6.1 (Ras-related protein rab-6.1): WBPaper00049258
- vab-15 (Homeobox protein vab-15): WBPaper00004685; WBPaper00060123 | uncertain, WBPaper00029055
- lin-29 (C2H2-type domain-containing protein;Zinc finger transcription factor lin-29): WBPaper00055982
- ZK673.11 (Protein aurora borealis): WBPaper00059333 | enriched, WBPaper00065841
- flp-20 (FMRF-Like Peptide): WBPaper00024197; WBPaper00055102; WBPaper00060815 | enriched, WBPaper00065841

Genes expressed here: WBPaper00060123 (16):
ceh-100, ceh-18, ceh-21, ceh-30, ceh-38, ceh-39, ceh-41, ceh-44, ceh-48, ceh-58, ceh-74, ceh-82, ceh-88, ceh-89, lim-7, nsy-7

Genes expressed here: WBPaper00060815 | enriched, WBPaper00065841 (4):
- acr-5 (Acetylcholine receptor subunit alpha-type acr-5)
- pdf-1 (Pigment dispersing factor homolog pdf-1)
- glc-3 (Ig-like domain-containing protein)
- flp-26 (GGAGEPLAFSPDMLSLRF-amide)

Genes expressed here: enriched, WBPaper00065841 (181):
acc-4, acr-17, acr-24, adm-4, AH9.6, arrd-5, asic-1, B0207.10, B0207.2, B0207.9, B0222.15, C05D12.7, C06G4.4, C07A4.2, C24A3.10, C24A3.4, C39D10.11, C44B12.6, C46C11.3, C54D10.5, cal-2, cal-3, cat-6, cha-1, che-3,
clh-2, col-105, cpd-2, cpna-4, D1005.6, D1081.4, daf-38, dgk-5, dpf-1, dyc-1, dzpr-1, E02A10.3, egl-47, eva-1, F07A5.4, F13E9.11, F13H6.5, F20A1.2, F23C8.13, F28F9.3, F32D8.3, F38G1.3, F40A3.7, F40H3.6, F41B4.1,
F45E10.2, F48C5.2, F48F5.6, F53A2.1, F55C12.4, F59A6.2, F59F5.5, faxc-2, flp-10, flp-14, flp-2, flp-22, flp-25, frpr-11, frpr-12, gfrl-1, glb-11, glb-20, glb-24, glb-29, glb-32, glb-9, glc-4, gnrr-5, gnrr-6,
H06A10.1, hot-4, hot-9, hst-3.2, ins-1, insc-1, K03A11.9, K06A4.2, K10C9.1, K10C9.7, lgc-12, lgc-49, lin-31, lron-13, M04C7.3, maf-1, mca-2, mctp-1, mgl-1, mgl-2, mihp-1, mod-1, ncs-5, nep-21, neto-1,
nhr-95, nlp-1, nlp-10, nlp-59, nlp-67, nlp-82, npr-12, npr-2, npr-24, npr-25, npr-26, npr-3, npr-37, npr-42, npr-43, npr-45, nssp-15, nssp-18, nssp-19, nssp-28, nssp-64, nssp-67, nssp-68, nssp-73, nssp-80,
nssp-91, ntr-2, octr-1, pax-2, pbo-6, prmn-1, R10E9.2, rga-6, rnp-9, rund-1, sgk-1, shl-1, slc-28.2, smf-3, smp-1, snn-1, snt-2, sol-1, sol-2, spch-2, sprr-3, srab-12, srlf-31, stg-2, sulp-2,
T02E1.8, T19H5.4, T25B6.4, T27E4.5, tbc-16, tbc-8, ten-1, tmem-138, tmem-189, twk-18, tyra-3, unc-82, W07A12.8, Y18H1A.18, Y40B10A.9, Y50D4B.2, Y54E2A.10, Y54G11A.1, Y55B1BR.6, Y61A9LA.1, Y65B4A.2, ZC266.1, ZC581.9, ZK1290.14, ZK1307.7,
ZK185.2, ZK470.1, ZK673.5, ZK721.3, ZK816.1, zmp-5

Structure: PVCL
Ventral cord interneuron, cell body in lumbar ganglion, synapses onto VB and DB motor neurons, formerly called delta.
Identifier: WBbt:0004094
Parent terms: is a lumbar left ganglion neuron; is a PVC
